# ZNF134 (zinc finger protein 134)

Organism: Homo sapiens
Source: ChEA3 tissue library, heart
Content: genes co-expressed with the factor in samples of this tissue

Co-expressed genes (300):
ZNF93, SIN3A, CSE1L, DDX18, BAZ1B, CCDC77, TLK2, NUP153, FIRRM, CKAP5, SP1, ZSCAN25, TTI1, SGPL1, ATP6V0A2, ZNF195, KDM6A, TOPBP1, BRAP, NEMP1, RFWD3, REST, HEATR6, MCM8, CPSF3,
POLD3, TJP1, IPO9, NUP155, SENP1, NUP50, CTCF, CSNK2A2, MIS12, ZNF35, SNX5, CASP2, CPAP, SMC3, MED1, TPM3P9, SLC35B4, CSTF3, SAP130, RBM12, ZNF571, ZNF532, SETD2, ZNF207, SMC1A,
PAXIP1, CTNND1, ARHGAP32, STIL, CHD8, PSTK, CNOT1, DTL, TTC17, KIF23, HMGXB4, NCBP3, DDX55, MED14, ARID2, SCAF4, AADAT, STRBP, RFC3, EZH2, SIMC1, ZNF85, ZNF623, ZIK1, QSER1,
JADE3, ALDH7A1, ZNF649, RAD54L2, ZNF473, NFYA, XRCC5, SKA1, KIAA0753, VEZT, GINS1, ARHGAP19, PSPC1, POLR3C, ZNF852, DDX52, KIF4A, EXOSC10, RNF34, PNN, RCOR1, ZNF660, SLX4IP, HIVEP1, PRIM1,
ZNF280B, LARS1, MLLT10, PAICS, NIPBL, CHEK1, SPDL1, CBX5, POLR3B, PRRC2C, ANKRD61, PRR14L, CDC6, KDM1A, TCF20, WAPL, ZMYND8, DDIAS, BTF3L4, RNF38, CRKL, CCNJ, CIT, TET3, XPO7,
MASTL, FLVCR1, NUP188, NCAPH, POGK, ZNF318, TET1, KIF18A, PBX1, POLR2D, ALG8, PPP1R10, RPL6, ANAPC1, ZSWIM6, BUB1B, ZNF391, ZSCAN21, PWWP2A, CEP72, SYNRG, PRPF8, RAD51AP1, FGD6, FBXO5,
POLA1, YTHDF1, SUV39H2, HASPIN, KIAA1958, ZNF695, SFPQ, CEP95, ZBTB39, DMTF1, CAPRIN1, RFC5, MCM10, MEX3C, RFX7, FAM234B, RRM2, MSH2, GEN1, ZSCAN9, CSTF1, RAD18, WDCP, ACACA, DCLRE1B,
USP7, FUBP1, ZNF551, ATXN2, KIF15, RBL1, ZNF43, RNFT2, DROSHA, ICE1, TIAM2, PHACTR4, EXO1, USP42, MID1, BRD8, ZKSCAN2, ZSCAN12, CEP89, POM121C, FANCD2, RNF4, CCDC6, ZBTB34, PHLPP1,
SRSF7, SUPT20H, POLE, BRIP1, TNKS, NVL, AGO1, CBX1, MAK, RP11-175P13.3, WDR20, NUP214, EMC3-AS1, NUCLEOLIN, KIF24, HJURP, ZNF614, SKA3, URB2, ZMYM4, TCERG1, CPSF6, TTLL4, DEPDC1B, CCNB2,
SPIN1, R3HDM1, RBBP8, WDHD1, GRK3, POU2F1, ZSCAN22, H2AZ1, LSM14A, KANSL2, ASF1A, HACD3, MPHOSPH9, ZDHHC23, ZNF708, ZNF92, RACGAP1, ZC4H2, CSPP1, ZSCAN16, TTF2, PROM1, SEPTIN3, ZBED4, TRIM71,
CDC23, ZNF280C, DCAKD, EIF4G2, USP51, BCL9, SMARCC1, S100PBP, MASP2, LIN54, SUDS3, CTTNBP2, UMPS, BICD1, MCM6, MSH6, UTP20, CASK, RPRD2, CHAMP1, ESPL1, PCDH7, ZNF714, NDC1, ZNF124,
ERI2, ZSCAN29, ZBTB24, OLA1, KANSL1, LUC7L, WDR19, EBLN2, WDR75, C4orf46, SRSF2, BCAS3, NUP160, GPATCH8, LUZP1, ZNF608, NUP205, CFAP221, DDX20, FAM193A, HLCS, TRMT11, WDR35, RMI2, SECISBP2
